NFE2L1 (NFE2 like bZIP transcription factor 1)
Homo sapiens, TFLink, small-scale evidence

Targets (17):
- CAPNS1 (calpain small subunit 1): chromatin immunoprecipitation assay, inferred by curator [ReMap, TRRUST]; PMID 29087512, 29126285, 18234454
- CDK11B (cyclin dependent kinase 11B): chromatin immunoprecipitation assay, inferred by curator [ReMap, TRRUST]; PMID 12115485, 29087512, 29126285
- COX6A1 (cytochrome c oxidase subunit 6A1): chromatin immunoprecipitation assay, inferred by curator [ReMap, TRRUST]; PMID 10773445, 29087512, 29126285
- CXCR4 (C-X-C motif chemokine receptor 4): chromatin immunoprecipitation assay, inferred by curator [ReMap, TRRUST]; PMID 10381170, 29087512, 29126285, 20068066
- E2F6 (E2F transcription factor 6): chromatin immunoprecipitation assay, inferred by curator [FANTOM4_via_DoRothEA, ReMap]; PMID 15257658, 29126285, 20211142
- FMR1 (fragile X messenger ribonucleoprotein 1): chromatin immunoprecipitation assay, inferred by curator [FANTOM4_via_DoRothEA, ReMap, TRRUST]; PMID 9328468, 29126285, 9302255, 16500891, 20211142, 11058604 and 2 more
- FXR2 (FMR1 autosomal homolog 2): chromatin immunoprecipitation assay, inferred by curator [ReMap, TRRUST]; PMID 16886907, 29087512, 29126285
- GALNT3 (polypeptide N-acetylgalactosaminyltransferase 3): inferred by curator [TRRUST]; PMID 29087512, 10626815
- IDE (insulin degrading enzyme): chromatin immunoprecipitation assay, inferred by curator [ReMap, TRRUST]; PMID 22870279, 29087512, 29126285
- NQO1 (NAD(P)H quinone dehydrogenase 1): chromatin immunoprecipitation assay, inferred by curator [GTRD, ReMap, TRRUST]; PMID 29126285, 11013233, 11035254, 27924024, 29087512
- PRDX3 (peroxiredoxin 3): chromatin immunoprecipitation assay, inferred by curator [ReMap, TRRUST]; PMID 21051700, 29087512, 29126285
- PRDX5 (peroxiredoxin 5): chromatin immunoprecipitation assay, inferred by curator [ReMap, TRRUST]; PMID 21051700, 29087512, 29126285
- SDHB (succinate dehydrogenase complex iron sulfur subunit B): chromatin immunoprecipitation assay, inferred by curator [ReMap, TRRUST]; PMID 9492280, 29087512, 29126285
- SLC46A1 (solute carrier family 46 member 1): inferred by curator [TRRUST]; PMID 20724482, 29087512
- SNRPN (small nuclear ribonucleoprotein polypeptide N): chromatin immunoprecipitation assay, inferred by curator [ReMap, TRRUST]; PMID 29087512, 29126285, 16116039
- SPAST (spastin): chromatin immunoprecipitation assay, inferred by curator [ReMap, TRRUST]; PMID 22574173, 29087512, 29126285
- TOMM34 (translocase of outer mitochondrial membrane 34): chromatin immunoprecipitation assay, inferred by curator [ReMap, TRRUST]; PMID 18364745, 29087512, 29126285
